Organism: Homo sapiens
Source: Harmonizome dataset GO Biological Process Annotations 2015
Set type: biological process

Genes (1):
FOXD1

Set: renal capsule development
The process whose specific outcome is the progression of the renal capsule over time, from its formation to the mature structure. The renal capsule is the tough fibrous layer surrounding the kidney, covered in a thick layer of perinephric adipose tissue. It provides some protection from trauma and damage. During development, it comprises a single layer of flattened cells that lie just above the cortical stroma and the condensed mesenchyme of the nephrogenic zone. It is in this region that the early stages of nephron induction and formation of new generations ureteric bud branches occur, as the kidney expands. (Gene Ontology, GO_0072127)
Link: http://amigo.geneontology.org/amigo/term/GO:0072127
